creatine transmembrane transporter activity (GO:0005308)
Homo sapiens, miEAA, GO Annotations indirect mature

microRNAs (131):
hsa-let-7a-5p hsa-let-7b-5p hsa-let-7c-5p hsa-let-7d-5p hsa-let-7e-5p hsa-let-7f-5p hsa-let-7g-5p hsa-let-7i-5p hsa-miR-1-3p hsa-miR-106b-5p hsa-miR-122b-5p hsa-miR-1256 hsa-miR-1294 hsa-miR-1468-3p hsa-miR-153-3p hsa-miR-1587 hsa-miR-17-5p hsa-miR-18a-3p hsa-miR-190a-3p hsa-miR-1913 hsa-miR-194-5p hsa-miR-196a-5p hsa-miR-19a-3p hsa-miR-19b-3p hsa-miR-202-3p
hsa-miR-20a-5p hsa-miR-20b-5p hsa-miR-2114-5p hsa-miR-27a-3p hsa-miR-300 hsa-miR-31-3p hsa-miR-3120-3p hsa-miR-3121-3p hsa-miR-3121-5p hsa-miR-3126-3p hsa-miR-3128 hsa-miR-3148 hsa-miR-3163 hsa-miR-3166 hsa-miR-3174 hsa-miR-320a-3p hsa-miR-324-3p hsa-miR-340-5p hsa-miR-3606-5p hsa-miR-3620-5p hsa-miR-3658 hsa-miR-3662 hsa-miR-3663-3p hsa-miR-3688-3p hsa-miR-374b-3p
hsa-miR-378a-5p hsa-miR-381-3p hsa-miR-382-5p hsa-miR-3976 hsa-miR-421 hsa-miR-4276 hsa-miR-4437 hsa-miR-4448 hsa-miR-4458 hsa-miR-4477a hsa-miR-4500 hsa-miR-4511 hsa-miR-4522 hsa-miR-4524a-5p hsa-miR-4524b-5p hsa-miR-4639-5p hsa-miR-4674 hsa-miR-4694-3p hsa-miR-4709-5p hsa-miR-4712-3p hsa-miR-4720-5p hsa-miR-4727-5p hsa-miR-4764-5p hsa-miR-4768-5p hsa-miR-4780
hsa-miR-4798-3p hsa-miR-4799-3p hsa-miR-484 hsa-miR-5001-3p hsa-miR-5011-5p hsa-miR-513c-5p hsa-miR-514b-5p hsa-miR-5190 hsa-miR-519d-3p hsa-miR-539-5p hsa-miR-545-3p hsa-miR-548a-3p hsa-miR-548aj-5p hsa-miR-548ar-3p hsa-miR-548aw hsa-miR-548az-3p hsa-miR-548b-3p hsa-miR-548c-3p hsa-miR-548e-3p hsa-miR-548f-3p hsa-miR-548f-5p hsa-miR-548g-5p hsa-miR-548p hsa-miR-548v hsa-miR-548x-5p
hsa-miR-5571-5p hsa-miR-5588-3p hsa-miR-5588-5p hsa-miR-5680 hsa-miR-5684 hsa-miR-570-3p hsa-miR-582-3p hsa-miR-585-5p hsa-miR-603 hsa-miR-6124 hsa-miR-6738-3p hsa-miR-6740-5p hsa-miR-6780a-3p hsa-miR-6782-3p hsa-miR-6791-3p hsa-miR-6829-3p hsa-miR-6833-3p hsa-miR-6868-5p hsa-miR-6873-3p hsa-miR-6881-3p hsa-miR-6886-3p hsa-miR-7109-3p hsa-miR-7111-3p hsa-miR-8069 hsa-miR-8485
hsa-miR-877-3p hsa-miR-921 hsa-miR-92a-3p hsa-miR-93-5p hsa-miR-938 hsa-miR-98-5p
